microRNA set: nucleobase-containing small molecule catabolic process (GO:0034656)
Species: Homo sapiens
Database: miEAA, GO Annotations indirect mature

microRNAs (116):
hsa-miR-302b-3p, hsa-miR-3662, hsa-miR-1321, hsa-miR-6785-5p, hsa-miR-519d-3p, hsa-miR-6883-5p, hsa-miR-26b-5p, hsa-miR-4761-3p, hsa-miR-4684-5p, hsa-miR-4739, hsa-miR-373-3p, hsa-miR-548ar-3p, hsa-miR-302a-3p, hsa-miR-335-3p, hsa-miR-876-3p, hsa-miR-6760-5p, hsa-miR-6875-5p, hsa-miR-6758-5p, hsa-miR-3688-5p, hsa-miR-433-3p, hsa-miR-548az-3p, hsa-miR-526b-3p, hsa-miR-195-5p, hsa-miR-3649, hsa-miR-3928-5p,
hsa-miR-520c-3p, hsa-miR-6127, hsa-miR-582-3p, hsa-miR-520e-3p, hsa-miR-186-3p, hsa-let-7b-5p, hsa-miR-3135b, hsa-miR-6513-3p, hsa-miR-1207-3p, hsa-miR-7107-5p, hsa-miR-323a-5p, hsa-miR-149-3p, hsa-miR-215-5p, hsa-miR-891a-3p, hsa-miR-583, hsa-miR-520d-3p, hsa-miR-1976, hsa-miR-644a, hsa-miR-185-5p, hsa-miR-335-5p, hsa-miR-17-5p, hsa-miR-4690-5p, hsa-miR-192-5p, hsa-miR-30d-3p, hsa-miR-4644,
hsa-miR-8085, hsa-miR-484, hsa-miR-3126-5p, hsa-miR-20a-5p, hsa-miR-942-5p, hsa-miR-520h, hsa-miR-4441, hsa-miR-30a-3p, hsa-miR-20b-5p, hsa-miR-595, hsa-miR-378a-5p, hsa-miR-3616-3p, hsa-miR-6754-5p, hsa-miR-520g-3p, hsa-miR-6821-3p, hsa-miR-106b-5p, hsa-miR-520a-3p, hsa-miR-548e-3p, hsa-miR-4707-3p, hsa-miR-6787-3p, hsa-miR-100-3p, hsa-miR-6873-5p, hsa-miR-6081, hsa-miR-302e, hsa-miR-3646,
hsa-miR-106a-5p, hsa-miR-4306, hsa-miR-16-5p, hsa-miR-302c-3p, hsa-miR-520b-3p, hsa-miR-548a-3p, hsa-miR-127-5p, hsa-miR-4732-5p, hsa-miR-6129, hsa-miR-4270, hsa-miR-150-5p, hsa-miR-1234-3p, hsa-miR-122-5p, hsa-miR-6133, hsa-miR-4728-5p, hsa-miR-6800-3p, hsa-miR-6778-3p, hsa-miR-372-3p, hsa-miR-6856-5p, hsa-miR-222-5p, hsa-miR-93-5p, hsa-miR-302d-3p, hsa-miR-6771-5p, hsa-miR-6510-5p, hsa-miR-548f-3p,
hsa-miR-4454, hsa-miR-6797-5p, hsa-miR-6130, hsa-miR-4510, hsa-miR-1249-5p, hsa-miR-15b-5p, hsa-miR-4756-5p, hsa-miR-2278, hsa-miR-30e-3p, hsa-miR-4779, hsa-miR-4456, hsa-miR-5690, hsa-miR-6806-3p, hsa-miR-6790-3p, hsa-miR-15a-5p, hsa-miR-6731-5p
